3-oxo-5-alpha-steroid 4-dehydrogenase (NADP+) activity
Arabidopsis thaliana, Gene Ontology annotations

Catalysis of the reaction: 3-oxo-5alpha-steroid + NADP+ = a 3-oxo-delta(4)-steroid + H+ + NADPH.

Identifier: GO:0047751
Parent terms: is a 3-oxo-5-alpha-steroid 4-dehydrogenase activity; is a enone reductase activity
Aspect: molecular function
Evidence codes: IDA direct assay; IEA electronic annotation; IMP mutant phenotype

Genes annotated directly (1):
- DET2 (3-oxo-5-alpha-steroid 4-dehydrogenase family protein): enables, IDA PMID:10398719; IMP PMID:15993049; IDA PMID:9108014; IEA
